THYN1 (Homo sapiens): relations recorded in curated interaction databases

THYN1 interacts with ARGLU1 (IntAct) [PMID 30698747]; ARIH1 (IntAct/BioGRID) [PMID 28514442, 33961781]; BBS9 (IntAct/BioGRID) [PMID 30021884]; GOLGA2 (IntAct/BioGRID) [PMID 21516116]; GPX7 (IntAct/BioGRID) [PMID 28514442, 33961781]; H3-3A (BioGRID) [PMID 36089195]; H3-3B (BioGRID) [PMID 36089195]; H3C1 (BioGRID) [PMID 36089195]; H3C10 (BioGRID) [PMID 36089195]; H3C11 (BioGRID) [PMID 36089195]; H3C12 (BioGRID) [PMID 36089195]; H3C2 (BioGRID) [PMID 36089195]; H3C3 (BioGRID) [PMID 36089195]; H3C4 (BioGRID) [PMID 36089195]; H3C6 (BioGRID) [PMID 36089195]; H3C7 (BioGRID) [PMID 36089195]; H3C8 (BioGRID) [PMID 36089195]; HDLBP (BioGRID) [PMID 36244648]; HNF4A (BIND) [PMID 14988562]; HNRNPH2 (BioGRID) [PMID 35831314]; INS (BioGRID) [PMID 32457219]; JUN (IntAct) [PMID 25609649]; MAPT (IntAct) [PMID 26269332]; MYC (BioGRID) [PMID 35013218]; MYH4 (BioGRID) [PMID 33961781].
THYN1 interacts with NTRK1 (BioGRID) [PMID 25921289]; PRKDC (BioGRID) [PMID 22939629]; RAF1 (BioGRID) [PMID 36244648]; RNF123 (BioGRID) [PMID 29676528]; SHPK (IntAct/BioGRID) [PMID 28514442, 33961781]; TAGLN (IntAct) [PMID 32774160]; TFAP4 (BioGRID) [PMID 19505873]; THOC2 (BioGRID) [PMID 22939629]; ZRANB1 (BioGRID) [PMID 35944360].